ubiquitin conjugating enzyme activity
Drosophila melanogaster, Gene Ontology annotations

Isoenergetic transfer of ubiquitin from one protein to another via the reaction X-ubiquitin + Y = Y-ubiquitin + X, where both the X-ubiquitin and Y-ubiquitin linkages are thioester bonds between the C-terminal glycine of ubiquitin and a sulfhydryl side group of a cysteine residue.

Identifier: GO:0061631
Parent terms: is a ubiquitin-protein transferase activity; is a ubiquitin-like protein conjugating enzyme activity
Aspect: molecular function
Evidence codes: IBA biological aspect of ancestor; IC inferred by curator; IDA direct assay; IEA electronic annotation; IGI genetic interaction; IKR key residues; IMP mutant phenotype; ISS sequence or structural similarity

Genes annotated directly (15):
- CG8188 (uncharacterized protein): enables, IDA PMID:19822757; IEA; ISS; IBA
- Bruce (BIR repeat containing ubiquitin-conjugating enzyme): enables, IDA PMID:21886178; IDA (has input POSH; part of proteasome-mediated ubiquitin-dependent protein catabolic process; part of negative regulation of hippo signaling) PMID:37699871; IBA
- CG2924 (uncharacterized protein): enables, IBA
- vih (vihar): enables, IDA PMID:15458643; IDA PMID:19822757; IEA; IBA
- eff (effete): enables, IDA PMID:12021769; IGI with SGD:S000000286, SGD:S000002466 PMID:1310935; IDA PMID:17205079; IDA PMID:27702987; 2 more
- CG7656 (uncharacterized protein): enables, ISS; IBA; IEA
- Taf1 (TBP-associated factor 1): enables, IDA (has input FB:FBgn0001195) PMID:11009423
- Ubc10 (Ubiquitin conjugating enzyme 10): enables, IDA PMID:27702987; IEA; IBA
- Ubc7 (Ubiquitin conjugating enzyme 7): enables, IEA; ISS; IBA
- Ubc6 (Ubiquitin conjugating enzyme 6): enables, IC (has input p53) PMID:21205821; IMP (has input FB:FBgn0001198) PMID:36516751; IEA; IBA
- CG10254 (uncharacterized protein): enables, ISS; IBA
- CG3473 (uncharacterized protein): enables, ISS; IBA
- CG14739 (uncharacterized protein): enables, IBA
- CG2574 (uncharacterized protein): enables, IBA
- ben (bendless): enables, IDA PMID:17205079; IEA; IBA

Genes annotated directly: enables, IEA; IBA (12):
- CG7220 (uncharacterized protein)
- CG5823 (uncharacterized protein)
- Ubc4 (Ubiquitin conjugating enzyme 4)
- UbcE2H (Ubiquitin conjugating enzyme E2H)
- CG10862 (uncharacterized protein)
- Ubc84D (Ubiquitin conjugating enzyme 84D)
- CG17030 (uncharacterized protein)
- CG5440 (uncharacterized protein)
- Ubc87F (Ubiquitin conjugating enzyme 87F)
- CG4502 (uncharacterized protein)
- Ubc2 (Ubiquitin conjugating enzyme 2)
- CG40045 (uncharacterized protein)

Shown not to apply (5):
- peo (pendolino): enables, IKR PMID:26110638
- CG16894 (uncharacterized protein): enables, IKR PMID:26110638
- Uev1A (Ubiquitin-conjugating enzyme variant 1A): enables, IKR PMID:32702441
- TSG101 (Tumor susceptibility gene 101): enables, ISS
- morgue (modifier of rpr and grim, ubiquitously expressed): enables, IKR PMID:24098672
